reserpine
Homo sapiens, Enrichr library DSigDB

Set type: genes related to a drug: targets, kinase assay hits, perturbation signatures and literature links
Resource: http://tanlab.ucdenver.edu/DSigDB/DSigDBv1.0/

Genes (25):
- ABCB1 (ATP binding cassette subfamily B member 1)
- ABCG2 (ATP binding cassette subfamily G member 2 (JR blood group))
- AHR (aryl hydrocarbon receptor)
- AR (androgen receptor)
- ATAD5 (ATPase family AAA domain containing 5)
- BAZ2B (bromodomain adjacent to zinc finger domain 2B)
- CBX1 (chromobox 1)
- CYP19A1 (cytochrome P450 family 19 subfamily A member 1)
- EHMT2 (euchromatic histone lysine methyltransferase 2)
- ESR1 (estrogen receptor 1)
- GLS (glutaminase)
- GMNN (geminin DNA replication inhibitor)
- KCNH2 (potassium voltage-gated channel subfamily H member 2)
- KDM4A (lysine demethylase 4A)
- KPNB1 (karyopherin subunit beta 1)
- MAPT (microtubule associated protein tau)
- MPHOSPH8 (M-phase phosphoprotein 8)
- NR1I2 (nuclear receptor subfamily 1 group I member 2)
- NR3C1 (nuclear receptor subfamily 3 group C member 1)
- OPRM1 (opioid receptor mu 1)
- RAN (RAN, member RAS oncogene family)
- SLC18A2 (solute carrier family 18 member A2)
- SNUPN (snurportin 1)
- TDP1 (tyrosyl-DNA phosphodiesterase 1)
- THPO (thrombopoietin)
